# CAPECITABINE

Organism: Homo sapiens
Source: DGIdb

Targets (53):
- ABCG2 (ATP binding cassette subfamily G member 2 (JR blood group)): PharmGKB
- ADGRG7 (adhesion G protein-coupled receptor G7): PharmGKB
- ANK3 (ankyrin 3): PharmGKB
- AREG (amphiregulin): PharmGKB
- ATM (ATM serine/threonine kinase): JAX-CKB
- BRAF (B-Raf proto-oncogene, serine/threonine kinase): CIViC, JAX-CKB
- CCDC70 (coiled-coil domain containing 70): PharmGKB
- CCDC77 (coiled-coil domain containing 77): PharmGKB
- CD274 (CD274 molecule): JAX-CKB
- CD96 (CD96 molecule): PharmGKB
- CDX2 (caudal type homeobox 2): PharmGKB
- CES1 (carboxylesterase 1): PharmGKB
- CES1P1 (carboxylesterase 1 pseudogene 1): PharmGKB
- CYP19A1 (cytochrome P450 family 19 subfamily A member 1): PharmGKB
- CYP1A1 (cytochrome P450 family 1 subfamily A member 1): PharmGKB
- DLG5 (discs large MAGUK scaffold protein 5): PharmGKB
- DPYD (dihydropyrimidine dehydrogenase): CGI, CIViC, FDA, NCI
- ERBB2 (erb-b2 receptor tyrosine kinase 2): CIViC, PharmGKB
- EXO1 (exonuclease 1): PharmGKB
- FAT1 (FAT atypical cadherin 1): PharmGKB
- KRAS (KRas proto-oncogene, GTPase): PharmGKB
- LMNTD1 (lamin tail domain containing 1): PharmGKB
- MAN1A1 (mannosidase alpha class 1A member 1): PharmGKB
- MGAT4A (alpha-1,3-mannosyl-glycoprotein 4-beta-N-acetylglucosaminyltransferase A): PharmGKB
- MIR2054 (microRNA 2054): PharmGKB
- MLH1 (mutL homolog 1): JAX-CKB
- MSH2 (mutS homolog 2): JAX-CKB
- MSH6 (mutS homolog 6): JAX-CKB
- NCOA7 (nuclear receptor coactivator 7): PharmGKB
- NSUN3 (NOP2/Sun RNA methyltransferase 3): PharmGKB
- PHC1 (polyhomeotic homolog 1): PharmGKB
- PIK3CA (phosphatidylinositol-4,5-bisphosphate 3-kinase catalytic subunit alpha): CIViC
- PMS2 (PMS1 homolog 2, mismatch repair system component): JAX-CKB
- PPARD (peroxisome proliferator activated receptor delta): PharmGKB
- PTEN (phosphatase and tensin homolog): PharmGKB
- PTGS2 (prostaglandin-endoperoxide synthase 2): PharmGKB
- REV3L (REV3 like, DNA directed polymerase zeta catalytic subunit): PharmGKB
- SELE (selectin E): PharmGKB
- SIRPA (signal regulatory protein alpha): PharmGKB
- SLC19A1 (solute carrier family 19 member 1): PharmGKB
- SLC22A7 (solute carrier family 22 member 7): PharmGKB
- SMAD7 (SMAD family member 7): PharmGKB
- SPRY2 (sprouty RTK signaling antagonist 2): PharmGKB
- SSU72 (SSU72 homolog, RNA polymerase II CTD phosphatase): PharmGKB
- TENM4 (teneurin transmembrane protein 4): PharmGKB
- TMEM131L (transmembrane 131 like): PharmGKB
- TP53 (tumor protein p53): CIViC, PharmGKB
- TYMS (thymidylate synthetase): inhibitor; ChEMBL, ClearityFoundationBiomarkers, ClearityFoundationClinicalTrial, GuideToPharmacology
- TYMSOS (TYMS opposite strand RNA): PharmGKB
- UGT1A1 (UDP glucuronosyltransferase family 1 member A1): PharmGKB
- UPB1 (beta-ureidopropionase 1): PharmGKB
- VPS13D (vacuolar protein sorting 13 homolog D): PharmGKB
- ZMIZ1 (zinc finger MIZ-type containing 1): PharmGKB
